Organism: Homo sapiens
Source: Harmonizome dataset GO Biological Process Annotations 2015
Set type: biological process

Genes (31):
- MAD2L2 (mitotic arrest deficient 2 like 2)
- MAD1L1 (mitotic arrest deficient 1 like 1)
- APC (APC regulator of Wnt signaling pathway)
- ANAPC10 (anaphase promoting complex subunit 10)
- ATM (ATM serine/threonine kinase)
- TEX14 (testis expressed 14, intercellular bridge forming factor)
- TTK (TTK protein kinase)
- ANAPC2 (anaphase promoting complex subunit 2)
- CDC27 (cell division cycle 27)
- CDC23 (cell division cycle 23)
- BUB1B (BUB1 mitotic checkpoint serine/threonine kinase B)
- MAD2L1 (mitotic arrest deficient 2 like 1)
- UBE2D1 (ubiquitin conjugating enzyme E2 D1)
- CDC20 (cell division cycle 20)
- BUB1 (BUB1 mitotic checkpoint serine/threonine kinase)
- ANAPC1 (anaphase promoting complex subunit 1)
- CDC26 (cell division cycle 26)
- UBE2E1 (ubiquitin conjugating enzyme E2 E1)
- ANAPC7 (anaphase promoting complex subunit 7)
- ANAPC4 (anaphase promoting complex subunit 4)
- CENPF (centromere protein F)
- PLK1 (polo like kinase 1)
- CDC16 (cell division cycle 16)
- PSMG2 (proteasome assembly chaperone 2)
- ZNF207 (zinc finger protein 207)
- TPR (translocated promoter region, nuclear basket protein)
- ANAPC5 (anaphase promoting complex subunit 5)
- ANAPC11 (anaphase promoting complex subunit 11)
- KLHL22 (kelch like family member 22)
- BUB3 (BUB3 mitotic checkpoint protein)
- UBE2C (ubiquitin conjugating enzyme E2 C)

Set: mitotic spindle assembly checkpoint
A cell cycle checkpoint that delays the metaphase/anaphase transition of a mitotic nuclear division until the spindle is correctly assembled and chromosomes are attached to the spindle. (Gene Ontology, GO_0007094)
Link: http://amigo.geneontology.org/amigo/term/GO:0007094
